PD233448
Homo sapiens, Probes & Drugs

Targets (8):
- ALDH1A1 (aldehyde dehydrogenase 1 family member A1): biochemical pActivity 4.4
- ALOX12 (arachidonate 12-lipoxygenase, 12S type): biochemical pActivity 5.15
- CAWG_05553: cellular pActivity 6.02
- FFP: biochemical pActivity 4.9
- HTT (huntingtin): biochemical pActivity 4.65
- L3MBTL1 (L3MBTL histone methyl-lysine binding protein 1): biochemical pActivity 4.95
- LMNA (lamin A/C): biochemical pActivity 4.45
- RORC (RAR related orphan receptor C): biochemical pActivity 5.7
